Transcription factor: MAX (MYC associated transcriptional regulator X)
Species: Homo sapiens
Database: TransmiR v3, literature

Activated microRNAs (10):
- hsa-mir-92a-2: PMID 20080637
- hsa-mir-20b: PMID 20080637
- hsa-mir-106b: PMID 20080637
- hsa-mir-18b: PMID 20080637
- hsa-mir-25: PMID 20080637
- hsa-mir-93: PMID 20080637
- hsa-mir-106a: PMID 20080637
- hsa-mir-363: PMID 20080637
- hsa-mir-19b-2: PMID 20080637
- hsa-mir-181a: Hep2, ChIP, Luciferase reporter assay; PMID 31152622

Repressed microRNAs (9):
- hsa-mir-92a-1: PMID 21806958
- hsa-mir-19a: PMID 21806958
- hsa-mir-193a: PMID 21670079
- hsa-mir-15: PMID 24704828
- hsa-mir-19b-1: PMID 21806958
- hsa-mir-18a: PMID 21806958
- hsa-mir-20a: feedback loop; PMID 21806958
- hsa-mir-17: PMID 21806958
- hsa-mir-16: PMID 24704828
